Set: GOBP_CHOLESTEROL_IMPORT
Species: Mus musculus
Database: MSigDB 2026.2.Mm, GO biological process
Description: cholesterol import
Exact source: GO:0070508

Members (17):
- Adipoq (adiponectin, C1Q and collagen domain containing)
- Apoa1 (apolipoprotein A-I)
- Apoa2 (apolipoprotein A-II)
- Apoc3 (apolipoprotein C-III)
- Card6 (caspase recruitment domain family, member 6)
- Cd36 (CD36 molecule)
- Commd1 (COMM domain containing 1)
- Lamtor1 (late endosomal/lysosomal adaptor, MAPK and MTOR activator 1)
- Ldlr (low density lipoprotein receptor)
- Lrp1 (low density lipoprotein receptor-related protein 1)
- Mpo (myeloperoxidase)
- Npc1l1 (NPC1 like intracellular cholesterol transporter 1)
- Scarb1 (scavenger receptor class B, member 1)
- Scp2 (sterol carrier protein 2, liver)
- Stard4 (StAR related lipid transfer domain containing 4)
- Stard5 (StAR related lipid transfer domain containing 5)
- Washc1 (WASH complex subunit 1)
